PELP1
Homo sapiens, miEAA, miRTarBase mature

microRNAs (72):
hsa-miR-193b-3p, hsa-miR-3941, hsa-miR-6086, hsa-miR-7852-3p, hsa-miR-4643, hsa-miR-190a-3p, hsa-miR-8485, hsa-miR-3612, hsa-miR-466, hsa-miR-455-3p, hsa-miR-335-5p, hsa-miR-1277-5p, hsa-miR-3689a-3p, hsa-miR-3192-5p, hsa-miR-25-3p, hsa-miR-4786-5p, hsa-miR-18a-5p, hsa-miR-4487, hsa-miR-3689b-3p, hsa-miR-3074-3p, hsa-miR-4789-5p, hsa-miR-329-3p, hsa-miR-4257, hsa-miR-6785-5p, hsa-miR-1910-3p,
hsa-miR-92a-3p, hsa-miR-6872-3p, hsa-miR-6516-5p, hsa-miR-377-5p, hsa-miR-591, hsa-miR-363-3p, hsa-miR-490-3p, hsa-miR-4252, hsa-miR-7106-5p, hsa-miR-5011-5p, hsa-miR-362-3p, hsa-miR-377-3p, hsa-miR-558, hsa-miR-32-5p, hsa-miR-367-3p, hsa-miR-6779-5p, hsa-miR-423-3p, hsa-miR-4329, hsa-miR-4728-5p, hsa-miR-7851-3p, hsa-miR-6499-3p, hsa-miR-744-5p, hsa-miR-3160-3p, hsa-miR-4789-3p, hsa-miR-1273h-5p,
hsa-miR-615-3p, hsa-miR-1827, hsa-miR-8064, hsa-miR-769-5p, hsa-miR-30b-3p, hsa-miR-149-3p, hsa-miR-603, hsa-miR-3689c, hsa-miR-650, hsa-miR-9-5p, hsa-miR-6799-5p, hsa-miR-6780a-5p, hsa-miR-92b-3p, hsa-miR-6883-5p, hsa-miR-4282, hsa-miR-5580-3p, hsa-miR-6502-3p, hsa-miR-2467-3p, hsa-miR-6511a-5p, hsa-miR-4528, hsa-miR-802, hsa-miR-323a-3p
